Organism: Homo sapiens
Source: DSigDB
Evidence: approved drug, PubChem bioassay activity

Targets (10):
- CYP1A2 (cytochrome P450 family 1 subfamily A member 2)
- CYP2C19 (cytochrome P450 family 2 subfamily C member 19)
- CYP2C9 (cytochrome P450 family 2 subfamily C member 9)
- CYP2D6 (cytochrome P450 family 2 subfamily D member 6 (gene/pseudogene))
- CYP3A4 (cytochrome P450 family 3 subfamily A member 4)
- KCNH2 (potassium voltage-gated channel subfamily H member 2): IC50 2.5 uM; IC50 2.51189 uM; Ki 7.5 uM
- NQO2 (N-ribosyldihydronicotinamide:quinone dehydrogenase 2): IC50 1.5 uM
- TDP1 (tyrosyl-DNA phosphodiesterase 1): Potency 0.7943 uM
- TLR7 (toll like receptor 7)
- TLR9 (toll like receptor 9)

Compound: chloroquine
